Curated Gene Ontology annotations of one organism
Evidence codes: EXP inferred from experiment; ISS sequence or structural similarity

extracellular region (cellular component, GO:0005576)
- P0DL76 (Conopressin-T): located in, EXP PMID:18174156
- P17684 (Conantokin-T): located in, EXP PMID:2180939
- P58811 (Rho-conotoxin TIA): located in, EXP PMID:11528421
- A0A0B5AC90 (Con-Ins T1B): located in, ISS
- A0A0B5ABD5 (Con-Ins T3): located in, ISS
- A0A0B5ADU4 (Con-Ins T1A): located in, ISS
- A0A3S9V8L9 (Con-Ins T2): located in, ISS
- P58923 (Conotoxin TVIIA): located in, EXP PMID:10903496

Organism: Conus tulipa
